# ATF3

Organism: Homo sapiens
Source: miEAA, miRTarBase mature

microRNAs (24):
hsa-miR-1179, hsa-miR-17-5p, hsa-miR-216b-3p, hsa-miR-24-3p, hsa-miR-26b-5p, hsa-miR-30a-3p, hsa-miR-30c-2-3p, hsa-miR-30e-3p, hsa-miR-3180-5p, hsa-miR-331-3p, hsa-miR-3614-3p, hsa-miR-377-3p, hsa-miR-4267, hsa-miR-4277, hsa-miR-4291, hsa-miR-4310, hsa-miR-494-3p, hsa-miR-5000-5p, hsa-miR-505-5p, hsa-miR-584-3p, hsa-miR-590-5p, hsa-miR-6512-3p, hsa-miR-6720-5p, hsa-miR-7157-5p
